rheumatoid arthritis
Homo sapiens, Alliance of Genome Resources disease annotations

An arthritis that is an autoimmune disease which attacks healthy cells and tissue located in joint.

Identifier: DOID:7148
Synonyms: atrophic arthritis; RA; rheumatic arthritis or polyarthritis
Parent terms: is a rheumatic disease; is a primary immunodeficiency disease; is a arthritis
Child terms with annotated genes: Sjogren's syndrome (57); adult-onset Still's disease (2); systemic juvenile rheumatoid arthritis (22)
Evidence codes: IAGP association of genotype and phenotype; IDA direct assay; IEA electronic annotation; IEP expression pattern; IMP mutant phenotype

Associated genes (142):
- MBD2 (methyl-CpG binding domain protein 2): marker, IEP PMID:20937307
- MIR23B (microRNA 23b): marker, IEP PMID:22660635
- TREM1 (triggering receptor expressed on myeloid cells 1): marker via orthology, IEA based on Trem1 (Rno)
- FCGR3A (Fc gamma receptor IIIa): implicated, IAGP PMID:25154742; IAGP PMID:19019892 | marker, IEP PMID:15334114
- ADRB3 (adrenoceptor beta 3): implicated, IAGP PMID:12739037
- NCF1B (neutrophil cytosolic factor 1B (pseudogene)): implicated via orthology, IEA based on Ncf1 (Rno)
- VEGFA (vascular endothelial growth factor A): marker, IEP PMID:24387171
- HNRNPA2B1 (heterogeneous nuclear ribonucleoprotein A2/B1): implicated via orthology, IEA based on Hnrnpa2b1 (Rno)
- IL4R (interleukin 4 receptor): implicated, IAGP PMID:24782180
- SLC11A1 (solute carrier family 11 member 1): implicated, IAGP PMID:10719815; IAGP PMID:12135431
- DNASE2 (deoxyribonuclease 2, lysosomal): implicated via orthology, IEA based on Dnase2a (Mmu)
- PTPN22 (protein tyrosine phosphatase non-receptor type 22): implicated, IAGP PMID:21279993; IAGP PMID:15208781
- MUC1 (mucin 1, cell surface associated): marker, IEP PMID:26327779
- HSP90AA4P (heat shock protein 90 alpha family class A member 4, pseudogene): marker via orthology, IEA based on Hsp90aa1 (Rno)
- ITPA (inosine triphosphatase): implicated, IAGP PMID:29441893
- GC (GC vitamin D binding protein): marker, IEP PMID:9548303
- MIR146A (microRNA 146a): marker, IEP PMID:31472145; IEP PMID:22660635
- OPRM1 (opioid receptor mu 1): implicated, IAGP PMID:31309790
- IL5 (interleukin 5): marker, IEP PMID:22293286
- MTHFR (methylenetetrahydrofolate reductase): implicated, IAGP PMID:23685257
- ACAN (aggrecan): marker, IEP PMID:16507130
- IL1B (interleukin 1 beta): marker, IEP PMID:22414257; IEP PMID:22660635
- CA2 (carbonic anhydrase 2): implicated, IDA PMID:12806141
- MMP3 (matrix metallopeptidase 3): marker, IEP PMID:22314025; IEP PMID:11796404; IEP PMID:7639798
- IFNG (interferon gamma): implicated, IDA PMID:1417133 | marker, IEP PMID:22660635
- SEMA3C (semaphorin 3C): marker, IEP PMID:15077297
- TAB3 (TGF-beta activated kinase 1 (MAP3K7) binding protein 3): marker, IEP PMID:22660635
- LPA (lipoprotein(a)): marker, IEP PMID:21523363
- CHRNA7 (cholinergic receptor nicotinic alpha 7 subunit): marker via orthology, IEA based on Chrna7 (Rno)
- CCR5 (C-C motif chemokine receptor 5): implicated, IAGP PMID:16541097
- TNFRSF1A (TNF receptor superfamily member 1A): implicated, IAGP PMID:25311255
- TYROBP (transmembrane immune signaling adaptor TYROBP): marker via orthology, IEA based on Tyrobp (Rno)
- MBD4 (methyl-CpG binding domain 4, DNA glycosylase): implicated, IAGP PMID:20676650
- LRRK2 (leucine rich repeat kinase 2): marker, IEP PMID:17082220
- HSPA5 (heat shock protein family A (Hsp70) member 5): marker, IEP PMID:11315915
- PDGFB (platelet derived growth factor subunit B): marker, IEP PMID:1708827
- IL13 (interleukin 13): marker, IEP PMID:12051401
- PGF (placental growth factor): marker, IEP PMID:19180491
- PIK3R1 (phosphoinositide-3-kinase regulatory subunit 1): marker, IEP PMID:31472145
- CIITA (class II major histocompatibility complex transactivator): implicated, IAGP PMID:19221398; IAGP; IAGP PMID:15821736
- PTGS2 (prostaglandin-endoperoxide synthase 2): implicated, IMP PMID:21905970
- NCF1 (neutrophil cytosolic factor 1): implicated via orthology, IEA based on Ncf1 (Rno)
- CCR3 (C-C motif chemokine receptor 3): marker, IEP PMID:19017998
- PLA2G7 (phospholipase A2 group VII): marker, IEP PMID:17326817
- IL10 (interleukin 10): implicated, IAGP
- GSTT1 (glutathione S-transferase theta 1): implicated, IAGP PMID:19473562; IAGP PMID:20597111; IAGP PMID:20401725
- NCF1C (neutrophil cytosolic factor 1C (pseudogene)): implicated via orthology, IEA based on Ncf1 (Rno)
- ADAMTS5 (ADAM metallopeptidase with thrombospondin type 1 motif 5): marker, IEP PMID:11801682
- HSPA4 (heat shock protein family A (Hsp70) member 4): marker, IEP PMID:22047640
- AZGP1 (alpha-2-glycoprotein 1, zinc-binding): marker via orthology, IEA based on Azgp1 (Rno)
- NCF2 (neutrophil cytosolic factor 2): implicated, IAGP PMID:17897462
- BTNL2 (butyrophilin like 2): implicated, IAGP PMID:23364395
- BGLAP (bone gamma-carboxyglutamate protein): implicated, IDA PMID:22447331 | marker, IEP PMID:3488088
- CLEC16A (C-type lectin domain containing 16A): implicated, IAGP PMID:19221398
- IL2 (interleukin 2): implicated, IDA PMID:6421522
- TAP2 (transporter 2, ATP binding cassette subfamily B member): implicated, IAGP PMID:9645419
- HIF1A (hypoxia inducible factor 1 subunit alpha): marker, IEP PMID:12823854
- CX3CL1 (C-X3-C motif chemokine ligand 1): marker, IEP PMID:11465708
- IL6ST (interleukin 6 cytokine family signal transducer): implicated via orthology, IEA based on Il6st (Mmu)
- FCGR2A (Fc gamma receptor IIa): implicated, IDA PMID:8254199; IAGP PMID:12508778
- TNF (tumor necrosis factor): marker, IEP PMID:22660635 | implicated, IMP PMID:12563673; IAGP PMID:25311255 | implicated via orthology, IEA based on Tnf (Mmu)
- IRF5 (interferon regulatory factor 5): implicated, IDA PMID:29352853; IDA PMID:29379122
- STAT3 (signal transducer and activator of transcription 3): implicated, IAGP PMID:22591296
- LBP (lipopolysaccharide binding protein): marker, IEP PMID:28850019
- NPSR1 (neuropeptide S receptor 1): implicated, IAGP PMID:20179762
- ESCO2 (establishment of sister chromatid cohesion N-acetyltransferase 2): marker, IEP PMID:36104638
- CRP (C-reactive protein): marker, IEP PMID:22173958 | implicated via orthology, IEA based on Crp (Rno)
- IL17A (interleukin 17A): implicated, IMP PMID:20926833 | marker, IEP PMID:22660635
- HLA-DQB1 (major histocompatibility complex, class II, DQ beta 1): implicated, IAGP PMID:11454644
- ADAMTS4 (ADAM metallopeptidase with thrombospondin type 1 motif 4): marker, IEP PMID:11801682
- DNMT1 (DNA methyltransferase 1): marker, IEP PMID:20937307
- MMP14 (matrix metallopeptidase 14): implicated via orthology, IEA based on Mmp14 (Mmu)
- DNMT3B (DNA methyltransferase 3 beta): implicated, IAGP PMID:19777235
- CD28 (CD28 molecule): marker, IEP PMID:19075187
- EDN1 (endothelin 1): implicated, IDA PMID:22249931
- ADIPOQ (adiponectin, C1Q and collagen domain containing): marker, IEP PMID:21789720
- CD244 (CD244 molecule): implicated, IAGP
- C4B (complement C4B (Chido/Rodgers blood group)): implicated, IAGP PMID:22076784
- THBD (thrombomodulin): implicated, IDA PMID:15700117
- IGF2 (insulin like growth factor 2): marker, IEP PMID:11247331 | implicated, IAGP PMID:19556211
- MMP1 (matrix metallopeptidase 1): marker, IEP PMID:9972954
- GRK2 (G protein-coupled receptor kinase 2): marker, IEP PMID:10094932
- SLC22A4 (solute carrier family 22 member 4): implicated, IAGP
- HSPB1 (heat shock protein family B (small) member 1): marker, IEP PMID:21417552
- ANG (angiogenin): marker, IEP PMID:12653852
- CAST (calpastatin): implicated, IDA PMID:7706496
- IL23R (interleukin 23 receptor): implicated, IAGP PMID:18647855
- KIF5A (kinesin family member 5A): implicated, IAGP PMID:21784728; IAGP PMID:23378462
- PLAUR (plasminogen activator, urokinase receptor): implicated, IDA PMID:22011479
- ZFP36 (ZFP36 zinc finger CCCH-type): implicated via orthology, IEA based on Zfp36 (Mmu)
- MALAT1 (metastasis associated lung adenocarcinoma transcript 1): marker, IEP PMID:31472145
- HSPD1 (heat shock protein family D (Hsp60) member 1): marker, IEP PMID:21417552
- GRK6 (G protein-coupled receptor kinase 6): marker, IEP PMID:10094932
- CHI3L1 (chitinase 3 like 1): marker, IEP PMID:10461474
- FOXO3 (forkhead box O3): marker, IEP PMID:19435720
- ELN (elastin): implicated, IDA PMID:12643515
- C3 (complement C3): marker, IEP PMID:7561187
- TYMS (thymidylate synthetase): implicated, IAGP PMID:22763757
- CA1 (carbonic anhydrase 1): implicated, IDA PMID:12806141
- TAB2 (TGF-beta activated kinase 1 (MAP3K7) binding protein 2): marker, IEP PMID:22660635
- CCR4 (C-C motif chemokine receptor 4): marker, IEP PMID:19942450; IEP PMID:25430645
- CEBPB (CCAAT enhancer binding protein beta): marker, IEP PMID:19248099
- HSP90AA1 (heat shock protein 90 alpha family class A member 1): marker via orthology, IEA based on Hsp90aa1 (Rno) | marker, IEP PMID:21417552
- IL3 (interleukin 3): implicated, IAGP PMID:20018070
- CCN1 (cellular communication network factor 1): marker, IEP PMID:34031328
- CHRFAM7A (CHRNA7 (exons 5-10) and FAM7A (exons A-E) fusion): marker via orthology, IEA based on Chrna7 (Rno)
- KMT2C (lysine methyltransferase 2C): implicated via orthology, IEA based on Kmt2c (Rno)
- CCL2 (C-C motif chemokine ligand 2): marker, IEP PMID:20056091
- HFE (homeostatic iron regulator): implicated, IAGP PMID:30651232
- MICA (MHC class I polypeptide-related sequence A): marker, IEP PMID:26327779
- HLA-DQA1 (major histocompatibility complex, class II, DQ alpha 1): implicated, IAGP PMID:11482129; IAGP PMID:11454644
- NR3C1 (nuclear receptor subfamily 3 group C member 1): marker via orthology, IEA based on Nr3c1 (Rno)
- MMP9 (matrix metallopeptidase 9): marker, IEP PMID:16406300
- IL1RN (interleukin 1 receptor antagonist): implicated, IDA PMID:19447938
- GSTM1 (glutathione S-transferase mu 1): implicated, IAGP PMID:15940757; IAGP PMID:16870093; IAGP PMID:10616008; 1 more
- FCGR1A (Fc gamma receptor Ia): marker, IEP PMID:16670289
- CD80 (CD80 molecule): marker, IEP PMID:22917707
- CD40 (CD40 molecule): implicated, IAGP PMID:20498205
- MT-ND1 (mitochondrially encoded NADH dehydrogenase 1): implicated, IAGP PMID:15987486
- NCF4 (neutrophil cytosolic factor 4): implicated, IAGP PMID:17897462
- MMP8 (matrix metallopeptidase 8): marker, IEP PMID:15194590
- IL20 (interleukin 20): marker, IEP PMID:16947773
- CASP7 (caspase 7): marker, IEP PMID:18785314
- CCR1 (C-C motif chemokine receptor 1): implicated, IMP PMID:12860725
- HSPA9 (heat shock protein family A (Hsp70) member 9): marker, IEP PMID:23739258
- IL1A (interleukin 1 alpha): marker, IEP PMID:8162643 | implicated, IDA PMID:11192540
- HGF (hepatocyte growth factor): marker, IEP PMID:24387171
- AGER (advanced glycosylation end-product specific receptor): marker, IEP PMID:20541603
- CCL22 (C-C motif chemokine ligand 22): marker, IEP PMID:19942450
- SPP1 (secreted phosphoprotein 1): implicated, IDA PMID:15761492
- ZAP70 (zeta chain of T cell receptor associated protein kinase 70): implicated via orthology, IEA based on Zap70 (Mmu)
- APOA4 (apolipoprotein A4): marker, IEP PMID:20367977
- VIM (vimentin): implicated, IDA PMID:21792832
- NFKBIL1 (NFKB inhibitor like 1): implicated, IAGP PMID:12509789; IAGP
- HLA-DRB1 (major histocompatibility complex, class II, DR beta 1): implicated, IAGP PMID:19117368; IAGP PMID:18512783; IAGP PMID:11454644; 1 more
- VDR (vitamin D receptor): implicated, IAGP PMID:21820934
- ESR2 (estrogen receptor 2): implicated, IAGP PMID:21523342
- FAS (Fas cell surface death receptor): implicated, IAGP PMID:23053964; IMP PMID:20875116 | marker, IEP PMID:12148596
- EPAS1 (endothelial PAS domain protein 1): marker, IEP PMID:12823854
- KAT2B (lysine acetyltransferase 2B): marker, IEP PMID:36104638
- CXCR3 (C-X-C motif chemokine receptor 3): marker, IEP PMID:19017998
- NOTCH4 (notch receptor 4): marker, IEP PMID:20132067

Shown not to apply (7):
- CCR5 : not implicated, IAGP PMID:17565662
- CIITA : not implicated, IAGP PMID:16426246
- GRK5 (G protein-coupled receptor kinase 5): not marker, IEP PMID:10094932
- MBD4 : not implicated, IAGP PMID:22505706
- PTPN22 : not implicated, IAGP PMID:21467606
- TNF : not implicated, IAGP PMID:25311255
- VDR : not implicated, IAGP PMID:21820934

Further genes annotated to more specific terms (43):
CTLA4, E2F1, GDNF, IL6R, SH2D2A, ICAM1, BST2, ID3, CYP1A1, LTA, IL4, TRAF3IP2, IL2RA, BDNF, CYP19A1, HMOX1, RORC, SATB1, MBL2, APOE, MUC5AC, IL18, CCR7, SLC26A2, IL6,
MUC19, SELP, NFKBIA, CD40LG, MIF, STAT4, AIRE, NEFL, HNRNPH1, LACC1, ST14, REG1A, MAP3K14, PON1, TGFB1, THBS1, MUC16, TNFSF13B
